Organism: Caenorhabditis elegans
Source: WormEnrichr library Coexpression Predicted GO Biological Process 2018
Set type: genes predicted for the term from their co-expression with genes already linked to it

Genes (46):
bug-1, ldb-1, let-526, sqst-1, coh-1, ksr-1, syd-1, goa-1, egl-27, pkn-1, madd-2, lin-59, snap-1, epc-1, daf-3, dct-1, nhr-49, mig-10, zag-1, C17H11.6, lgg-1, gnrr-2, zfp-1, ags-3, F10E7.9,
magi-1, mbk-2, dsh-1, let-607, unc-108, nsy-1, snx-27, lin-66, ceh-20, dpy-27, rgs-1, daf-1, lgg-2, mig-2, cam-1, sdn-1, sax-3, daf-19, pmk-2, gldi-4, cls-3

Set: protein dephosphorylation (GO:0006470)
